Organism: Homo sapiens
Source: ChEA3 tissue library, endocrine glands
Content: genes co-expressed with the factor in samples of this tissue

Co-expressed genes (300):
CHD1, RLF, RBM15, ARL5B, LTN1, HMGB1P14, ELL, SLC19A2, RP11-575G13.2, RCOR1, ZNF35, RAB8B, MTND4P32, NUFIP2, NUP58, CELF1, USP36, MTND5P26, LCORL, RASAL2, NUP153, FEM1C, E2F3, ZNF441, ZBTB11,
CTD-2540L5.9, RP4-814D15.1, MARK2P8, ZKSCAN8, GEM, CCNT1, RP11-18B3.2, RP11-393I2.2, CTBP2P8, GPR3, SRFBP1, ADNP2, CBL, ZNF695, ZNF433, RBM27, ADAM20, MKLN1, NFIL3, FANCB, ZNF627, ZNF317, RALGAPA1P1, PI4K2A, RAD17P2,
MAGEA2, M6PR, RPL21P121, MFAP3, GAS2L3, OCLM, NEU1, MXD1, SOCS4, KPNA4, AGFG1, ZNF878, RBM24, HACD2, ZNF654, B3GNT5, LIN54, DYRK3, MTCYBP32, RP11-235P11.1, CBX5P1, GS1-124K5.12, ZNF670, POLR3D, PWWP2A,
SEC61A2, SHOX2, ZNF473, IFRD1, ZNF281, ZNF887P, PPP1R15A, KLHL15, MAGEA3, BAG4, FERMT2, MTATP6P19, KLHL11, YES1, NEMP1, ZFYVE1, LAMP2, TMEM38B, SCML1, USPL1, SDCBP, ZBTB10, PLEKHF2, ALKBH1, GAPVD1,
SIRT1, RRN3, ETF1, NCR3LG1, TUT7, MYSM1, AC002075.3, CLDND1, RP11-225N10.3, TOPORS, ATAD2, C4orf46, KLHL26, PTAR1, RP11-272L13.4, TAF9, RP11-392O18.2, ADCY10, GNG12, RP11-767N6.2, RBM48P1, RPL23AP30, TNFSF9, FOXJ3, RELT,
COX6A1P2, FOXN2, ZSWIM6, RPL7AP65, PLD6, RP11-1070B7.3, RNF114, RAD18, MAGEA2B, PAXBP1, ZNF451, VPS26C, HIF1A, MAGEC2, ZNF367, ZNF805, CTDSPL2, SMCR8, ARL8B, SAMD8, WDR49, MAGEA12, COQ10BP2, AL590235.1, RBL1,
RPRD1B, PAQR3, KCTD7, ATP6V1B2, HBP1, DDX6, SRPK2, VMA21, ARRDC4, LRTM3, YWHAG, MMP16, PDHA1P1, ADAM21, ODC1, PEX13, ARL13B, EPHA5, GCNT7, SLC7A5P2, PPP1R12A, MEX3C, TEX10, RRAGD, FRAT2,
CKS1BP3, CDKN2AIP, CDC25A, DNTTIP2, RLIM, ZSCAN20, ILRUN, MCM7, GNRH1, ZBTB21, PTGS2, SEPTIN7P6, DTL, CDK2, RP11-529H22.1, VPS18, SUCLA2P2, PPP1R15B, PUM1, TET1P1, MAFG, RP11-30H9.1, UBXN7, ZNF700, ZBTB6,
PHB1P12, MOB1A, CFHR3, EZH2, RP11-1070B7.2, ARHGAP5, TMPRSS15, ABHD17B, DDX20, PPM1D, MAGEA1, SRP72P2, ZBED6, ADAM17, TATDN1P1, UHRF2, GNA13, E2F1, FERP1, OR2L1P, BLZF1, FOXD1, AKR7A2P1, TCF24, RBM12,
VCPKMT, MTPN, AC073091.2, ZNF800, AMD1, RP11-673E1.3, CLTC, TYRO3P, GPNMB, HEXB, ZNF207, RP11-544O24.2, FAM111B, THAP12P3, GAD2, NPAT, PAICSP1, MEX3B, TXLNG, MORC3, ZNF44, SAR1A, PVRIG2P, RP11-406H23.5, KRASP1,
VAPA, AC009022.1, TIPARP, PVR, RP11-59E19.3, SPDYE16, ZBTB9, MAPK6P3, XRCC3, SLC3A2, SYNJ1, ZNF292, RHOQP1, MIPEPP1, DUTP2, FUBP1, TRPC4, ENTPD7, ZNF394, TAF5, LSMEM1, SGPP1, LY96, SKIL, PLAGL2,
ZNF322P1, TET3, MAPK6, TRMT61A, TAS2R46, MTCO2P19, ZNF625-ZNF20, HNRNPK, RP11-39C10.1, URB2, ATP6V1A, HASPIN, CCNT2, CDK5R1, HBS1L, SMURF1, RP11-959I15.1, ATG14, PTBP3, PPM1AP1, KCTD9, AC092641.2, SCYL2, ZNF484, BRAF

Transcription factor: ZBTB34 (zinc finger and BTB domain containing 34)
